NEUROD2 (neuronal differentiation 2)
Homo sapiens, ChEA3 tissue library, osteoblast

Content: genes co-expressed with the factor in samples of this tissue

Co-expressed genes (300):
TMEM220, PLCXD3, ATG10, RPL23AP48, BTBD7P1, RP11-435F13.2, HEPACAM, RP11-38O23.4, GPM6A, HNRNPA1P11, CLMB, RPL5P14, PAX5, NPM1P40, AC007365.4, PPIAL4G, PSG2, RPSAP48, ANKDD1A, C1orf167, KISS1, RPL13AP2, RP11-217O12.1, C6orf141, KIAA1210,
VENTXP4, CCDC85B, MYO1F, FUT2, ZNF536, CD3G, ZFHX3, AVPR1A, CAVIN3, RP11-66N5.2, DRC8, PRXL2C, CTD-2192J16.22, GPX4, REX1BD, FOXA2, RPL18AP16, KLF7P1, ATG3, MAS1, AICDA, TSSC2, SCRT2, PRRG3, RP11-506B6.7,
CA14, CELF3, GNG11, NEUROD1, RP11-122G18.7, MZT2A, AC016712.1, RPL9P31, MARVELD3, RBM47, RPL13AP3, SIAE, NICOL1, SLC25A21, SYF2, GGT2P, OLA1P2, CDKL1, CSF2RA, AC110615.1, PIPSL, HES2, NPM1P23, RND1, SELENOH,
PDCD6IPP2, C2orf81, MKRN9P, GDPGP1, RP11-58E21.1, FLT3LG, SNHG32, ZNF428, TMEM78, TCEAL4, SLC5A10, CTD-2013N17.1, CTD-2073O6.1, VIL1, GABRG3, KRT8P7, MS4A10, MZT2B, ZNF688, RPL7P20, MTLN, ZNF157, NSA2, BCL7C, PLEKHN1,
TCF23, RP11-434D2.9, TMC4, L3MBTL4, TATDN1, CDH12, CTD-3214H19.4, LRG1, NPPC, OR4C3, AL590235.1, TCEAL3, TSLIG3C, RP11-158N24.1, SIGLEC10, ACSL6, NDUFAF8, NHERF2, AGBL2, RP11-1033H12.3, LRRC69, GPR82, SLITRK2, CTRC, PCDHB1,
NFKBIB, RP4-765C7.2, PCNPP2, LCN8, LSM7, PRSS27, HNRNPA3P1, BCAS1, ANAPC16, C9orf40, CENPB, PSMG4, RPSAP39, AC087499.5, PDLIM1P1, RPL5P6, RP11-114H7.1, ZNF707, AC092933.4, APOBEC3D, RIPPLY3, SPIB, PET100, CTSL3P, RP11-229P13.2,
NDUFS7, RAB13, RP11-53I6.1, CARD19, METRN, RPL6P7, ALDOAP1, PYCARD, RP11-570L14.1, UQCR11, LRFN2, MRPL32, ANP32AP1, PSMC3IP, RP3-499B10.3, PHYHD1, C9orf85, PNLIPRP1, HLA-F, CLEC2B, ZNG1C, PTPMT1, PSG6, HMGN5, CSKMT,
NEURL2, OR2A25, HMGB1P5, RHBG, RP4-612B15.2, A1BG, CABP4, ALG14, NOVA2, UQCRB, BPIFA2, BTBD17, CNDP1, DNAAF1, LILRB5, LIM2, AC104534.3, ZNF354B, MRPS18C, CZIB, RP11-1396O13.2, RPSAP74, POLR3GL, SLC6A7, OR1X1P,
POTEJ, HNRNPA1L3, PRB1, TMBIM7P, PDCD5, RPL17, SNRNP35, SLC4A1, RP1-203P18.1, C16orf54, DACT3, PPP1R35, SPMIP5, CICP27, SLC2A4, OXLD1, BORCS8, MTND2P12, RP11-44M6.3, NDUFC2, MYT1L, OR10K1, RP11-366L18.1, RP11-609L23.2, RPL21P42,
ERN2, LLPH, SYNJ2BP-COX16, ACYP2, ZRSR2, C17orf67, YBX1P9, TSLIG1, AC109486.1, NET1, LDHBP1, RP11-19G24.1, RP11-820K3.3, HYAL4, RHD, H2BC26, PCDH11X, ABHD1, CTB-159G17.3, CCDC148, SV2C, PKMP1, CHCHD10, USHBP1, AC093826.1,
HMGB1P17, KBTBD12, IFI27L2, CHST12, MAGOH, OR5BD1P, TSR3, SPATA31D4, RP11-526D8.7, HES4, XKR9, TOMM7, DMAC2L, RPSAP27, CFAP144P1, HMGN3, RP11-42D20.1, RPL30P12, POU2F3, SEC14L3, CCDC88B, TPGS1, SUZ12P1, COX6C, TRIM7,
CRB1, IZUMO1, MPC2, FAM110D, ETHE1, RPL36AL, CARD16, LTO1, C8orf88, XRCC6P4, ZNF771, TRPM6, ATP1B4, HINT3, RPL7AP8, RPS9, ZNF101, RWDD1, ENY2, DNAJC21, CMC2, RP11-466J24.1, DMC1, SLC71A3P, RPL7
